Organism: Homo sapiens
Source: DisGeNET, all sources
Class: Sign or Symptom

Score 0.1 to 0.3 (7):
MECP2, PLP1, UCHL1, KIF1C, HIBCH, GJC2, NKX6-2

Disease: Head titubation
UMLS: C1608410
